Organism: Drosophila melanogaster
Source: FlyBase phenotype annotations (phenotypic class, or the anatomical structure affected)

Genes whose perturbation gives this phenotype (59):
- scal (scabrous-like): scal<1>
- spict (spichthyin): spict<mut> PMID:17220882
- Dd (Dullard): Ctdnep1<G0269> (ectopic) PMID:21790556; Ctdnep1<G0269> PMID:21790556
- Prl (Proxless): Prl<1>
- 14-3-3epsilon (14-3-3epsilon): 14-3-3ε<S-696> PMID:9159394; 14-3-3ε<ex4> PMID:17660572; 14-3-3ε<j2B10> PMID:17660572
- vn (vein): vn<1>
- tok (tolkin): tok<Δ2-41> PMID:7813777
- Med (Medea): Med<15> PMID:9502722; Med<13> PMID:9502722
- Paics (PAICS bifunctional enzyme): Paics<X1> PMID:26440503
- Dg (Dystroglycan): Dg<EP2241> PMID:18093579
- Hsepi (Heparan sulfate C5-epimerase): Hsepi<d12> PMID:24133213
- CSN8 (COP9 signalosome subunit 8): CSN8<unspecified> (somatic clone) PMID:18298797
- Rab23 (Rab23): Rab23<CRISPR> PMID:33666175
- MAN1 (MAN1): MAN1<Δ81> PMID:18723885; MAN1<ΔC> PMID:20036230
- nord (nord): nord<Δ1> (ectopic) PMID:35609633; nord<Δ1728> (ectopic) PMID:35609633; nord<MI06414> PMID:35037619
- Hipk (Homeodomain interacting protein kinase): Hipk<4> (somatic clone) PMID:19088090
- Gyc76C (Guanylyl cyclase at 76C): Gyc76C<3L043> (somatic clone) PMID:26440503; Gyc76C<KG03723ex33> (somatic clone) PMID:26440503
- Np (Notopleural): Np<1> PMID:17246819
- ap (apterous): ap<blt> PMID:25840432
- aux (auxilin): aux<I670K> PMID:16682530
- Mer (Merlin): Mer<3> PMID:10683183; Mer<3> PMID:11404331
- shams (shams): shams<e01256> PMID:23754965
- Oce (Ocellarless): Oce<1>
- Mad (Mothers against dpp): Mad<6> PMID:9258679
- svs (shortened veins): svs<1>
- scrt (scratch): scrt<hs.PR> PMID:7557390
- sog (short gastrulation): sog<EP6> PMID:9012523; sog<EP4> PMID:9012523; sog<EP2> PMID:9012523; 5 more
- lfl (little fly-like): lfl<2> PMID:4204880; lfl<2>; lfl<1> PMID:4204880; 1 more
- ab (abrupt): ab<1> PMID:28305413; ab<M1> PMID:28305413
- cv (crossveinless): cv<70> PMID:26440503; cv<18> PMID:15711536; cv<34> PMID:15711536; 4 more
- flw (flapwing): flw<2> PMID:410901
- thb (thin bristle): thb<1>
- H (Hairless): H<1>
- rn (rotund): rn<920017>; rn<89386>; rn<921503>; 1 more
- gbb (glass bottom boat): gbb<1> (somatic clone) PMID:11641216; gbb<1> (somatic clone) PMID:9636086; gbb<4> PMID:9636086; 5 more
- kn (knot): kn<+m5> PMID:10375526; kn<col-1> PMID:10375526
- Ras85D (Ras oncogene at 85D): Ras85D<R68Q> PMID:21858158
- cv-c (crossveinless c): cv-c<M1> PMID:28305413; cv-c<c>; cv-c<1> PMID:15843408; 2 more
- svr (silver): svr<1> PMID:16556608; svr<poi> PMID:16556608
- v(3)03699 (v(3)03699): v(3)03699<03699>
- vvl (ventral veins lacking): vvl<sep>
- wdn (wings down): wdn<48> (maternal effect) PMID:1592256; wdn<181> (maternal effect) PMID:1592256
- Su(var)3-3 (Suppressor of variegation 3-3): Su(var)3-3<ΔN> PMID:25168387
- ex (expanded): ex<697> PMID:10683183
- Sara (Smad anchor for receptor activation): Sara<12> PMID:17110576; Sara<1>
- cv-2 (crossveinless 2): cv-2<1> PMID:10952893; cv-2<225-3> PMID:10952893; cv-2<KO2> PMID:18539121; 5 more
- fbl (fumble): fbl<1>
- cv-d (crossveinless d): cv-d<13>; cv-d<13> PMID:22573617; cv-d<1>; 1 more
- Egfr (Epidermal growth factor receptor): Egfr<f2> (somatic clone) PMID:15766758
- ltl (larval translucida): ltl<2> (somatic clone) PMID:21266407
- corto (corto): corto<420> PMID:9463384
- dpp (decapentaplegic): dpp<H46> (somatic clone) PMID:15766758; dpp<H46> (somatic clone) PMID:11641216; dpp<s11> PMID:15986479; 3 more
- salm (spalt major): salm<1> PMID:9006064; salm<16> PMID:9006064
- Dys (Dystrophin): Dys<det-1> PMID:9012523; Dys<det-1> PMID:18093579; Dys<E6> PMID:30904609; 2 more
- Art1 (Arginine methyltransferase 1): Art1<50>; Art1<KG09631>
- Prat (Phosphoribosylamidotransferase): Prat<49A74> PMID:8150282; Prat<12A19> PMID:8150282; Prat<16A6> PMID:8150282
- Delta (delta): Delta<3> PMID:15539484; Delta<58a17>
- M(3)69E (Minute (3) 69E): M(3)69E<3>
- Branchlet (Branchlet): Branchlet<1>

Phenotype: posterior crossvein
Crossvein that connects the wing vein L4 and wing vein L5.
Identifier: FBbt:00004768
Synonyms: medial cross-vein; PCV
Parent terms: is a crossvein
